Organism: Mus musculus
Source: Gene Ontology annotations
Aspect: molecular function
Evidence codes: IEA electronic annotation; ISO sequence orthology; ISS sequence or structural similarity

Genes annotated directly (1):
- Thumpd2 (THUMP domain containing 2): enables, ISS; IEA; ISO

GO term: U6 snRNA (guanine-N(2))-methyltransferase activity
Catalysis of the reaction: guanosine in U6 snRNA + S-adenosyl-L-methionine = H+ + N(2)-methylguanosine in U6 snRNA + S-adenosyl-L-homocysteine.
Identifier: GO:0160230
Parent terms: is a snRNA methyltransferase activity
